# primary ciliary dyskinesia 42

Organism: Xenopus tropicalis
Source: Alliance of Genome Resources disease annotations
Evidence codes: IEA electronic annotation

A primary ciliary dyskinesia characterized by severe reduction or absence of multiple motile cilia in respiratory epithelia, onset of respiratory insufficiency soon after birth, recurrent upper and lower respiratory infections, and absence of laterality defects that has material basis in homozygous or compound heterozygous mutation in the MCIDAS gene on chromosome 5q11.2.

Associated genes (1):
- mcidas (multiciliate differentiation and DNA synthesis associated cell cycle protein): implicated via orthology, IEA based on MCIDAS (Hsa)

Identifier: DOID:0111855
Synonyms: CILD42; MCIDAS-RELATED CONDITION; primary ciliary dyskinesia 42 without situs inversus
Parent terms: is a autosomal recessive disease; is a primary ciliary dyskinesia
